# ZNF705D (zinc finger protein 705D)

Organism: Homo sapiens
Source: ChEA3, ARCHS4 co-expression library
Content: the 300 genes whose expression follows the factor's most closely across public RNA-seq samples

Co-expressed genes (300):
ST6GALNAC2P1 MTCYBP10 KRT8P51 ADM2 ESRRAP2 OR1R1 OR5M6P PPP1R26P2 LEUTX ZNF733P KHDC1P1 OR52J2P PRAMEF4 PRAMEF25 FAM47B VN1R25P REM1 FOXR1 FAM218BP PRAMEF11 PRAMEF5 SALL4P6 PPP1R26P4 C1DP2 DUXA
OR52J3 ZSCAN5B OR10D3 MBD3L2 KRT8P5 CGB1 PRAMEF6 BRDT ARF1P3 ZNF735 DNAJB7 BAK1P2 SPATA21 VN1R37P OR11H1 TPRX2 OR4A2P ARAFP2 DPRX KHDC1L PRAMEF19 RPS26P52 STK25P1 TPRX1 CST13P
FEM1AP4 DRC11L OR2J2 PRAMEF22 OR7C1 PRAMEF15 PRAMEF18 C1DP4 ZNF730 HNRNPCL3 SOHLH2 OR52J1P CDX4 KRT8P10 ZNF705G OR4D6 HMGB3P19 NMNAT1P4 SSU72L5 IGHVIII-47-1 PRAMEF20 RIC3 NAIF1 GLULP6 KRT8P17
TDRP KRT8P20 OFD1P3Y OR1P1 PRAMEF9 GTF2IRD2P1 MBD3L5 SCP2D1 UBTFL3 PRR23B KRT8P27 BECN2 OR10AH1P NLRP2 NANOGP7 IGHVII-53-1 IL17B TRIM43CP ZSCAN4 PRAMEF26 UNC93B8 ARGFX DUXB CICP5 KLF17
PRAMEF27 PHKG1P2 OR4F5 ZNF705A UBTFL5 OR10H3 GAS2L1 ZNF679 PRAMEF30P PLEKHG5 PRAMEF17 ST6GALNAC6 USP17L24 USP17L25 USP17L26 OR4H6P SLC9A3P3 OR10D4P RBMY3AP ELOA3BP ZNF280A OR2T8 LGR6 SSU72L2 OR2AI1P
SSU72L4 OR4A19P ANKRD26P1 KRT8P47 ZIM3 ZNF723 HOMER2P1 PRSS46P SLC35G4 DPPA5 H1-7 ALPG TRIM75 ZNF705EP OR5A1 SSU72L3 DIS3L2P1 HNRNPCL4 FIGLA DUX4L37 MBD3L4 IGKV2D-10 OR5G1P KHDC3L OR52E2
DPPA3 PLA2G4D PRR21 OR4A6P POLG2 ATG14 FAM90A24 DCAF8L2 YBX1P9 GH1 ZNF705CP SSU72L6 TRBV1 PRELID3BP4 SPMAP2L UBTFL2 ZNF479 ZNF705B MTCO1P55 TAFA3 OR4Q1P GOLGA8F TRIM51FP DUX4L26 TRPC7
OR4A17P ART2P OR6T1 DUX4L17 REXO1L12P CST8 PRSS58 GGTLC3 GABARAPL3 OR4X1 TRIM64FP SSU72L1 TMCO5A OR2G6 HNRNPRP1 MAGEA13P SOX15 HNRNPCL1 MOV10L1 DPPA3P2 OR5AC2 AXIN1 TRIM60 TPM3P3 HNRNPCL2
MBD3L3 SUMO1P3 BEND4 CYP3A5 OR11H3P ASPG COX8C OR5AS1 HDGFL1 CCNE1 PKD1L3 GIP RNF17 HAUS8P1 OR7G2 UBTFL1 SPMAP2 OR2AG2 GGTLC2 ATXN3L DUX4L46 CICP26 FGFR3P1 MTATP6P18 RBMY2BP
MC2R HMGN1P9 IL9RP2 OR5H15 MAGEB6B FGFR1OP2P1 HOXB13 OR52E6 RAD54B ENTR1P1 PRAMEF14 CPXCR1 IL6RP1 MTATP6P9 ATP1B3P1 OR4C3 OR2H1 CCER1 OR5M3 PRAMEF35P MSGN1 TRIM61 ARHGAP42P1 ACOT11 SAPCD2P1
UBXN8 CLCN3P1 ZBTB12BP BIN2P2 OR7E105P DUX4L27 PRAMEF33 ZNF728 CCNG2P1 ACTL8 HLA-DQB3 TPTEP1 OR51H2P EXOSC4 OR4A21P ERICH2 CAGE1 SCN10A FAM197Y6 FAM47C ZNF729 OR4C10P CCDC185 POTEC REXO1L1P
OR2A15P KHDC1 SLC22A13 RBBP8P1 PAWRP1 SSX6P RLN3 CSHL1 MTND6P13 SNAI1P1 OR4A47 SUMO1 DNTTIP2 AAMDC SLC25A52 CCNA1 CCNYL3 MPC1L SPATA31C1 RSL24D1P5 FSTL4 IMPDH1P11 SPATA31E3P ERVW-1 TMEM91
